developmental and epileptic encephalopathy 13
Rattus norvegicus, Alliance of Genome Resources disease annotations

A developmental and epileptic encephalopathy characterized by onset of intractable seizures in the first year of life with impaired development or developmental regression after seizure onset that has material basis in heterozygous mutation in the SCN8A gene on chromosome 12q13.

Identifier: DOID:0080445
Synonyms: DEE13; early infantile epileptic encephalopathy 13; EIEE13
Parent terms: is a early infantile epileptic encephalopathy; is a autosomal dominant disease; is a developmental and epileptic encephalopathy
Evidence codes: IEA electronic annotation

Associated genes (1):
- Scn8a (sodium voltage-gated channel alpha subunit 8): implicated via orthology, IEA based on SCN8A (Hsa), Scn8a (Mmu)
